Gene set: PMC7604619 F3
Species: Homo sapiens
Database: Enrichr library PFOCR Pathways 2023
Study: PMC7604619
Set type: genes read from a pathway figure of a published paper
Resource: https://pfocr.wikipathways.org/

Genes (24):
ABL1, ABL2, BCL2, CRKL, CRLF2, EPO, EPOR, FGFR1, FLT3, IL2RB, JAK1, JAK2, JAK3, KRAS, LYN, MAK, MTOR, NRAS, NTRK3, PDGFRA, PDGFRB, SH2B3, TYK2, ZMYM2
